Set: ZNF384_ENCODE
Species: Homo sapiens
Database: Enrichr library ENCODE and ChEA Consensus TFs from ChIP-X
Set type: target genes near binding peaks of a transcription factor in ChIP experiments

Genes (730):
ZDHHC5, LRRK1, POLG2, HEATR5A, METTL14, NIPBL, PIK3C3, FLNA, NFX1, LMO4, SRRM1, USP34, SPECC1, ZFX, RYBP, CAB39L, DNMT1, WEE1, KIF23, DBP, CDV3, AZIN2, ATG4B, MARCHF7, ILF2,
SS18L2, PSMD14, EIF3K, STX16, ILK, SHLD2, S100PBP, CDC6, HELB, TNFAIP8, INO80, NAA20, CFDP1, PCBP1, ZBTB1, TRAPPC9, SFXN2, SP3, N4BP2, TRAP1, INIP, CTNND1, DUS3L, CREBBP, BNIP3L,
DYNC2I2, ATP7A, BRAT1, P4HA1, DNTTIP2, CDC42SE2, NUB1, NXT2, AHSA2P, GGA2, MAP3K3, ATG16L1, BCAS2, HEXIM2, NOL8, RLIM, ATF7IP, EIF4H, NOL10, HNRNPL, FRG1, NIPSNAP2, CHSY1, TDRD3, SNHG5,
HOXC5, TRIM59, GATA3, SH3BGRL, SUCO, ACAT1, XRCC6, PPP6R2, YARS1, TERF2IP, PRKAA1, RCC2, CCND2, ITPKB, INO80D, SLC25A51, DYRK1A, MIDN, C2CD5, HSPA4, SOCS2, RAP2A, STIP1, YWHAG, CSNK1A1,
RPL6, DDB2, METTL8, CFLAR, MAD2L1, HINT2, LAMP2, PHF12, DCAF17, ERLIN2, IFNAR1, EGLN2, KIF11, PRDM1, WDR47, AKIRIN2, BANF1, BPTF, E2F2, MORF4L2, NKRF, AFF4, CDK17, CNPPD1, PRP4K,
PSMB6, RPS21, HOMER1, ANKRD40, HERC4, ARHGAP18, CBX4, IPO11, GPN3, UBXN1, RPL24, PTP4A1, SENP6, PRKAG1, GLG1, RASD1, NAPA, HBP1, PARP14, DLAT, ZFP36L1, FAM111A, RB1, CLCN2, MXI1,
TXLNA, TUBA1C, DCAF1, SELENOT, BTD, CXCR4, DCK, TRIP12, RAB21, TMEM67, TLE3, CIB2, PLIN3, PPM1K, GRAMD1A, SLC35B4, MRPL32, ATP6V0A1, COMTD1, SPRED1, ASXL1, QSOX2, CDC26, CPEB3, ZFP91,
GTF2I, FGFR1OP2, C1GALT1, SLC9A8, TFAP4, ZDHHC17, TNPO2, TLN1, SNORA70, DMTF1, ADK, CHD3, NHP2, KNTC1, PSMB3, TTC19, GPR19, NAA25, ETV5, PARP2, RPS26, ARRDC3, ADAMTS6, RILPL2, SUPT16H,
ACAD11, YBEY, SLC2A3, CDC73, TIAL1, MARCHF5, CIAO2A, SLC25A3, SP1, TJAP1, TEX14, ATP6V1E1, KMT5A, MRPL48, NICN1, NEURL2, FKBP7, AFTPH, TBCC, ARL3, CNPY3, SNTB2, EPC1, ZNF438, PUS1,
DRC8, MYO9A, IZUMO4, HSPA13, SAT1, CREB3, VPS37B, CAD, EXT2, CNOT6L, TRERF1, RFX3, SERPINB9, MTIF3, ZNF384, RELL1, SETDB2, NFAT5, NBR1, SIK2, SLC30A5, ZNF251, RPL10, STAM, EIF4G1,
LAMTOR3, MED14, MRPL40, SMAD7, TBL1XR1, MAD2L1BP, ECH1, CD52, APOC1, LUC7L2, RPL41, RPL27, SIN3A, UBXN4, ERN1, TASOR, SH2B3, CALM2, MAP4K1, AARSD1, ZMAT1, CLASP1, IMMT, CDC25A, ST13,
EIF4E, TIMM13, EMP1, PSMD13, NECAP1, CASS4, MED6, ABCC10, ELL, HIF1A, SMARCD2, ALG5, LRRC58, PTPMT1, CCDC116, RFFL, USP49, IFT80, MARCHF8, PARL, PHIP, NOP58, SCN3A, PRR13, RNASEH2A,
INTS13, TTC9C, SLC5A3, TMEM18, STOML1, PYM1, PIGV, MAP4K3, GOT2, TAF1D, PGAM1, CDKL3, PMAIP1, PGD, SUMO1, ZC3H6, USP15, ADAMTS10, RPPH1, KGD4, ANAPC5, GADD45G, KAT2B, TNPO3, ARRB2,
AVL9, RPTOR, MORC3, HIRA, SNORA44, VMA22, KARS1, BTF3L4, GABARAPL2, MRPS6, RNF121, ING3, MLXIP, CROT, RETREG2, TCP1, WDR37, REST, FXR2, MCM3, RTF2, BBIP1, TCOF1, RBCK1, CD164,
SPG11, SSBP3, CABIN1, SPTLC2, TTC3, TRPV2, RFWD3, POLRMT, ZNF202, TMEM248, THAP4, CASK, LARS2, PBRM1, MOB3A, HSP90AB1, ASXL2, FIG4, ZBTB25, KLHDC10, XBP1, TIMMDC1, MCM3AP, DHODH, GPR85,
GFI1, JARID2, TXNDC15, XRN2, GM2A, CTSA, TRIM25, CKAP2, GDI2, GATC, NASP, CARHSP1, MED18, GNL3, FRS2, PATZ1, SLC30A1, SMG7, MEMO1, ERAP1, TOR1AIP1, PRPF39, MIR615, STAG2, RCC1,
ZCCHC8, ZMYM5, HNRNPUL1, SPPL2A, DAGLB, LPIN2, PSPC1, ARL15, RSRC2, TRAF6, NCOA4, TMPO, DNAJC8, FCHSD2, RNF13, TOB2, RPS15A, TAF4, XPNPEP3, PCBD2, MDP1, OCRL, GLUD1, OSCAR, VHL,
MITD1, MLEC, LEO1, ADAT1, TMBIM6, PNKP, CARMIL1, DESI1, EIF3D, KPNA2, UBE2F, SNX1, DROSHA, RAPGEF6, PLEKHA8, HNRNPUL2, ANAPC1, CLIC4, RNF146, CCSER2, HACL1, YIPF4, UBAP2L, CISD3, ZNF592,
NUP98, EBF1, WWP1, POU2F1, FANCA, TRAFD1, FOXJ3, ABCB6, MBTPS2, TP53RK, NEU1, RIOK1, CHD2, ATXN2, DHRS3, PLCG1, PMM2, ELK3, LETM2, GRIK4, DPAGT1, CAPNS1, SUZ12, PCBP2, NAA50,
TSPAN31, ZC3H10, DDX20, MND1, THBS3, DPP8, GNB2, MORF4L1, CLSPN, STIM2, PLBD2, HSD17B12, TANGO6, POLR2H, TAF6, ANXA2, METTL1, OXSR1, MAPK6, SRSF10, NRF1, MSL1, TCF12, CCNK, RAB11B,
EEF1AKMT3, ATP6V1B2, FBXW9, HNRNPH1, CREBL2, RAP1B, UBE2E3, EIF1, TIMCC, YDJC, WTAP, SLC43A2, TMEM242, ARPC3, FES, CYRIB, H2AC14, CHST11, ESYT2, ILF3, PSMA2, SPA17, QKI, RCOR1, EIF4A3,
RPL35A, NUP133, ZFAT, SRSF3, ARPP19, PIGP, ATP13A1, OTUD4, EXD2, USP1, CHRAC1, DRC9, SMC4, BTAF1, PLEKHA3, SEC24C, SLC25A38, SAMD1, PELI1, ID3, CYB5R1, TAF13, RNF10, ATAD2, PHF21A,
SLC9A1, TAF1C, RERE, DDX55, PAN3, PRPF4, DNAJC3, AK3, MAPKBP1, CNPY4, PTBP3, SRRM2, PLCL2, MRPL18, TMEM102, RNFT1, COMT, APPL1, NLK, CSNK1G3, SIRT3, PLEKHB2, TENT2, NAT10, FBXO42,
ZBTB24, PSMD7, UBR2, ING4, RPS10, CEP164, RRM2B, ETV4, GRB2, EIF1AD, CLTC, PLA2G6, TFG, RRP8, VPS54, LYRM4, NOL7, TACO1, TUBA1A, EXOSC8, CBFB, ABI1, SOD1, ATP6V1A, TXNRD2,
SAE1, SPRY4, FOSL2, IQCE, TRIM8, TRAM1, GADD45B, AP1G1, DENND1B, TERC, CENPP, FDPS, IVNS1ABP, FBXO30, AGA, ZFPL1, IMP4, LRIG2, BIRC6, PSMA3, RAD9B, SOS2, ATP5F1A, FARS2, WDFY2,
RCCD1, TMEM183A, VPS26C, TNRC6A, TRIAP1, PHF8, MCMBP, MIF4GD, TAGLN2, H2BC9, UBTF, RAB5B, ARL5A, ZFP36, ACTB, TMEM186, PRPF3, PNPLA8, MELK, CCDC93, TRIM35, NCOR2, CASP7, MYC, SFPQ,
UBALD1, PHC1, FEM1B, SLX4IP, VPS29, SRGN, RAD51, SCMH1, PRR12, RBM14, PPCDC, ANKRD54, SLC25A20, RHOT1, WDR75, RAD51C, MRPL30, ZW10, HLX, ZNF207, CDCA5, USP10, GYPC, SLC38A2, ZUP1,
MKKS, PDIA6, SKIL, SLC68A1, NUFIP2, CHEK1, PCCB, MOB1A, ZSWIM7, NFXL1, DYNLL1, SPRED2, FKBP14, AKT2, LYSMD3, ADAM17, TATDN2, RNGTT, XIAP, CAGE1, CKLF, SH3KBP1, SAP30, LUC7L, CSRNP1,
TRIB1, AP3M1, ATL3, SMIM13, FBXO36, SSB, ALKBH4, NDUFA3, SLU7, TXNDC12, BLTP2, JADE2, SAMD4B, CTSC, CLCF1, GLO1, EIF5B, USF2, SETD3, RMND1, RALBP1, RPRD2, EYA3, NAP1L1, UQCRQ,
COMMD7, FAM216A, KDM3A, L3MBTL3, ZBTB7A
